UCN2 (Homo sapiens): relations recorded in curated interaction databases

UCN2 interacts with CRH (IntAct) [PMID 20966082]; CRHR2 (IntAct/HPRD) [PMID 11416224, 20966082]; IL10RB (HPRD) [PMID 11416224].